extrinsic component of presynaptic endocytic zone membrane
Mus musculus, Gene Ontology annotations

The component of the presynaptic endocytic zone membrane consisting of gene products and protein complexes that are loosely bound to one of its surfaces, but not integrated into the hydrophobic region.

Identifier: GO:0098894
Parent terms: is a extrinsic component of presynaptic membrane; part of presynaptic endocytic zone membrane
Aspect: cellular component
Evidence codes: EXP inferred from experiment; IBA biological aspect of ancestor; IDA direct assay; IEA electronic annotation; ISO sequence orthology

Genes annotated directly (7):
- Ap2s1 (adaptor-related protein complex 2, sigma 1 subunit): is active in, ISO
- Ap2m1 (adaptor-related protein complex 2, mu 1 subunit): is active in, ISO
- Ap2b1 (adaptor-related protein complex 2, beta 1 subunit): is active in, ISO; IEA
- Dnajc6 (DnaJ heat shock protein family (Hsp40) member C6): is active in, EXP PMID:29652249; IDA PMID:29652249
- Picalm (phosphatidylinositol binding clathrin assembly protein): is active in, IBA; ISO
- Snap91 (synaptosomal-associated protein 91): is active in, IBA; ISO
- Ctbp1 (C-terminal binding protein 1): is active in, ISO
